GDI2P1 (Homo sapiens): relations recorded in curated interaction databases

GDI2P1 interacts with MTOR (BioGRID) [PMID 11287630]; RPS6KB1 (BioGRID) [PMID 15249583, 16914728]; RPTOR (BioGRID) [PMID 16354680].